Organism: Mus musculus
Source: Alliance of Genome Resources disease annotations
Evidence codes: IEA electronic annotation

Associated genes (2):
- Il1rn (interleukin 1 receptor antagonist): implicated via orthology, IEA based on IL1RN (Hsa)
- Nlrp3 (NLR family, pyrin domain containing 3): implicated via orthology, IEA based on NLRP3 (Hsa)

Disease: Muckle-Wells syndrome
A syndrome characterized by episodic skin rash, arthralgias, and fever associated with late-onset sensorineural deafness and renal amyloidosis that has material basis in heterozygous mutation in the NLRP3 gene on chromosome 1q44.
Identifier: DOID:0050854
Synonyms: CAPS2; cryopyrin-associated periodic syndrome 2; FAMILIAL AMYLOID NEPHROPATHY WITH URTICARIA AND DEAFNESS; MWS; neutrophilic urticaria; UDA syndrome
Parent terms: is a autosomal dominant disease; is a urticaria; is a Cryopyrin-Associated Periodic Syndromes; is a Deafness; is a amyloidosis
